GO0007386 compartment pattern specification
Rattus norvegicus, miEAA, miRWalk GO mature

microRNAs (1):
- rno-miR-34a-5p
